ZXDA (zinc finger X-linked duplicated A)
Homo sapiens, ChEA3 tissue library, innate immunity

Content: genes co-expressed with the factor in samples of this tissue

Co-expressed genes (300):
POM121B, MTND2P29, RP11-20I23.3, AC010150.1, FUNDC2P2, GAPDHP70, FAM117A, PTBP3, RAB8A, GARIN5A, ABHD13, STARD6, USP38, RP11-262H14.5, DEPDC7, MTCO1P15, MAIP1, IGKV3D-15, SLC71A1, COG3, ACTRT3, POGLUT3, R3HCC1L, ZNRF2P1, TET2,
TPM3P1, AGAP13P, RP11-524L6.2, CDC73, REXO1L3P, MTATP8P2, WDFY1, AREL1, AC007560.1, FOXN2, RP11-697N18.3, HEATR3, RP11-1021N1.1, JAK2, INVS, PPP2R1B, AC078899.1, TMEM235, SIGLEC11, TAF1B, B3GNT2, IGKV1-27, VAMP3, XXBAC-BPG248L24.12, AC018755.18,
TRAPPC10, ZBTB49, C5orf15, RP2, SELENOT, EPM2A, ZNF35, XBP1, CTSO, RP1-159M24.1, SLC35E4, RAB8B, HCG4B, VSIG10L, RELCH, DENND4A, GNA13, N4BP1, RAB6C-AS1, MMGT1, UBA3, KHNYN, NPAT, CYB5R4, RNF144B,
ZNF43, SLC25A43, PANK2, TAB2, ZNRF2, MS4A4A, ELF1, FUT4, CREG1, GTF2H1, PLEKHF2, GNE, TXNDC9, NFKB1, RP11-77K12.1, PGA3, TMEM150B, ARV1, ELF4, MARK2, TPCN2, ZNFX1, SUMF2, NSUN4, RP11-211G3.2,
KCNK15, TMEM62, DTX3L, ZNF805, OTUD4P1, XRN1, MIPEPP3, ZHX1-C8orf76, INTS15, ZNF767P, FBXO34, PDCD2L, KLRC4, IGKV1-33, LRRC37A5P, CYLD, MAP10, ABHD16A, GOPC, ARCN1, PIK3R4, EDEM1, CMPK2, HMGN2P4, ACBD3,
NACAP8, CFLAR, PCBD1, MAN2B2, TOR1A, FKBP7, HPGD, IL10RA, PLEKHA3, BOLA2B, PLAGL1, PIK3R1, LIN54, UBE2L5, IFIH1, SMCR8, ZNF100, NEK7, TRAF6, SIGLEC7, RNF139, ATL3, SGK3, COMMD2, TSLIG2,
USP25, ANKRD39, CHRNB1, ALDH4A1, MED31, PARP14, PLSCR1, LRRC47, RP11-540D14.8, MAP3K8, C2orf69, SLC66A3, FOXD2, BAZ1A, SPTLC2, ZDHHC21, CATSPERE, PTGER4, SLFN12, RNASEL, SLC37A1, XXBAC-BPG181M17.5, RASA2, ZDHHC20, STX16,
COQ8B, ACTBP14, TBC1D1, SHLD3, CWC15, HCG4P7, CYTH1, PI4K2B, HCG4P5, NBN, RASSF3, TFEC, PATL1, TDRD7, APOL6, TBC1D10A, IGKV1-12, IGKV1-16, CD80, NTNG1, RFFL, HIPK3, PPP1R15B, POTEJ, TMEM35B,
SERPINA1, MORC3, GALNT3, CD302, SLC35B1, LYN, MED8, PSMG2, NIBAN1, NONOP2, CRLF3, EMC7, RP11-599B13.6, JAK1, ABCC6P1, CDNF, RRAS, IFIT5, NCOA7, PGS1, WHAMM, C3orf38, ITCH, HIVEP1, CCDC7,
CDC14A, CRYBG1, ZNF800, SRPRA, INTS12, RPP14, TLDC2, ATG4C, MRPL32, SCIMP, IDH3A, DDX60, CRACDL, BACH1, MBNL1, GDAP2, TIMM10B, ERICH1, SIGLEC17P, MAP3K5, STAT2, GORAB, TENT2, LDLRAD3, MGAT2,
BSG, ENTPD7, PPIB, PARP12, BRCA2, PCGF5, UBXN8, OAS3, TNFSF13B, ELF2, ANGEL1, CGAS, HERC6, TRIM22, AFTPH, IFIT2, USP15, SMNDC1, XXBAC-BPG246D15.9, RP11-45M22.4, CASP7, SLC39A9, MPHOSPH6, SMIM7, RCE1,
GOLGA8H, OAS1, ALG1, SCAMP3, TMED4, RP11-80H5.5, RAP2C, THAP7, SERPINB9, MAN1A1, ERAP1, CTBS, SLC35D1, ZNF708, TNFAIP3, ERCC3, HERC5, TAP2, ZBTB6, PCTP, DENND5A, AL109923.1, ZDHHC13, EDEM2, TRPM7
